Organism: Mus musculus
Source: Gene Ontology annotations
Aspect: biological process
Evidence codes: IEA electronic annotation; ISO sequence orthology

Genes annotated directly (1):
- Prkn (parkin RBR E3 ubiquitin protein ligase): involved in, IEA; ISO

Further genes annotated to more specific terms (5):
Drd2, Itgb1, Nat8l, Rab3b, Slc17a8

GO term: positive regulation of neurotransmitter uptake
Any process that activates or increases the frequency, rate or extent of the directed movement of a neurotransmitter into a neuron or glial cell.
Identifier: GO:0051582
Synonyms: positive regulation of neurotransmitter import; up regulation of neurotransmitter uptake; up-regulation of neurotransmitter uptake; upregulation of neurotransmitter uptake
Parent terms: is a regulation of neurotransmitter uptake; is a positive regulation of neurotransmitter transport
Regulates: positively regulates neurotransmitter uptake
Child terms with annotated genes: positive regulation of dopamine uptake involved in synaptic transmission (3); positive regulation of glutamate uptake involved in transmission of nerve impulse (2)
